Organism: Homo sapiens
Source: miEAA, miRWalk GO mature

microRNAs (10):
- hsa-miR-17-3p
- hsa-miR-193b-3p
- hsa-miR-222-3p
- hsa-miR-24-2-5p
- hsa-miR-331-3p
- hsa-miR-375-3p
- hsa-miR-505-3p
- hsa-miR-615-3p
- hsa-miR-92a-3p
- hsa-miR-99b-3p

microRNA set: GO0090330 regulation of platelet aggregation
